Structure: ABalaaaarl
Species: Caenorhabditis elegans
Database: Alliance of Genome Resources curated wild-type expression
Description: embryonic cell
Identifier: WBbt:0005945
Parent terms: is a embryonic cell

Genes expressed here (3):
- elt-6 (Transcription factor elt-6): (Nematoda Life Stage, in situ reporter) PMID:11532911
- sem-2 (Transcription factor sem-2): (Nematoda Life Stage, RNA in situ) PMID:26153233
- egl-18 (Putative transcription factor egl-18): (Nematoda Life Stage, in situ reporter) PMID:11532911
